Organism: Homo sapiens
Source: Harmonizome dataset Allen Brain Atlas Adult Human Brain Tissue Gene Expression Profiles
Set type: tissue
Association: gene-tissue associations by differential expression of gene across tissues
Measurement: gene expression by microarray

High expression (1641):
RBBP8NL, OR10G3, TFAP2C, TINAGL1, GGCT, TMEM41A, GRAP, PAK4, HARS1, FAM194C, C16orf78, FLJ32790, C22orf46P, MYL11, OPA3, TOM1, LINC02870, B3GNT7, ZSCAN21, APOA5, RNF113B, LBX2-AS1, GCGR, WNT3A, VGLL2,
PEPD, MMP7, REEP5, ANKRD53, DPP3, KRT86, FCN1, CDCA3, CBX8, SLC67A1-AS, KLK12, KDM7A-DT, ACBD4, WNT5B, LOC149351, OBP2B, CREB3L3, FAM30A, OPN1MW, CSHL1, KIF11, TUBG1, MB, NQO2, GSG1L,
PDE6G, ATP1B3, NMT2, PLBD2, TUBA8, DYNLT2, DEFB1, RDH14, GLYATL1P4, CBLC, RSRC1, PAPPA, CD99L2, FAM32A, AP2A1, FKBP4, CPNE7, MATN4, PRM3, LOC400553, OTC, APOC4, ANO9, CDCA5, STAP2,
EVC, ZNF467, DCANP1, OR51A7, PPP1R11, EFNA4, ACOT7, VCX3A, KDM7A, RSPH6A, ANHX, CCL16, ALDH3B1, SPOCK2, PPM1F, CACTIN, TJP3, DDX4, ARHGEF11, NUTM2E, PLEKHA6, LOC645752, PPIAP31, MKI67, WDR37,
SYNPO2L, SACK1H, DGKQ, CTIF, GIP, LTB, ABCB10, SPATA22, ICA1, OR14A16, RETREG1, RITA1, NCR1, S100A14, RBPJL, PDE3A, LRRC49, HPD, TRAPPC1, OR2T4, RP1L1, CALML3, ATF5, CHRNA9, CLDN18,
RBP2, PLA2G4F, KLK2, RUNX1-IT1, PKM, GARS1, FAAP24, CEBPE, LOC100289350, TSHZ2, CLEC2L, CCDC51, NUCB1, STAR, CHRNA4, GTF2IRD1, IDI1, SLC30A2, FAM25C, ZFP64, SMAGP, CRIPTO, DSCR4, TRIM37, SLC39A13,
HDAC9, TNNI2, SYP, CSAG3, TBL3, ZNF687, NDUFB11, PLEKHN1, TRIM35, NDUFAF5, IGSF23, PLEKHG7, CDADC1, CDK16, SNRPC, PNKP, RTN4RL1, MCF2, CD300LB, PHETA1, TNNT1, MYO5BP2, NARS1, TEKTL1, MMP15,
DIRAS1, SLC35C1, ATP1B4, CHRNG, ADAMTSL4-AS1, NKX2-6, DPYS, ARHGEF16, CCL17, BPIFB3, NAIF1, SHOX2, MAP3K20, OR1E1, OR13C4, APOBEC3B, LOC643997, CEND1, CHRNA2, KCNQ3, GPR161, CDA, CD3E, GZMB, RHOV,
MYL2, OR2A5, SNPH, CHRND, C6orf132, LOC440173, DENND2D, CBARP, PWWP2B, AIMP2, TRIM45, TMEM174, CA5A, LIMK1, EPN3, SYCP1, HORMAD1, IFT57, TROAP, ZMIZ1, MED19, PGBDF, MAGEA8, LOC402644, MCUR1,
SUPT4H1, LHFPL3, DKKL1, AP1S3, CNTN4, RAX, CISH, GAPDHS, TLCD3B, TMEM65, OR4D6, PSEN2, MYL6, ITIH6, CDH16, SURF2, GBP6, CNTROB, B3GALT4, NRM, FMO1, C2CD4B, CREG1, TLK1, LOC728327,
DTX2, NFYC, SIGLEC5, ETHE1, XRCC6P5, PPIA, PLAUR, SPANXN5, LINC03042, FABP4, OR8H3, RNASE2CP, GNRHR, SAPCD2, VDR, ADAMTS10, TUT1, GSR, TAC4, TMED10P1, NFAM1, ENGASE, SOFU1, PI3, OR10A2,
PNKD, UNC5B-AS1, RPP38-DT, OR10A4, TRIP10, IL36A, RTL8A, FAM110A, LOC729739, TNFRSF10A, SLFNL1, TGFBR2, PPIAL4G, CYP4F35P, HLA-DOB, KIFC1, PCDHA3, GIMAP1, RASSF3, STXBP6, DOK3, PADI4, REEP6, RBM19, ENPP7,
IRAG1, TMEM108, N4BP3, SUPT20HL1, KLF1, CUL1, SRPRA, PIP5K1P1, DENND4B, TMEM132C, ANGPT4, SMTNL2, C16orf54, ADAM23, MRPL12, KLHL41, SIGLEC15, ANKRD2, RORA, IL38, PGK1, CITED2, NSMCE2, UBE2O, TRPM4,
LOC100128816, SSR2, MARVELD3, PCP4, CD3D, LDHC, KIFC3, MAGED2, OR9Q1, CLCF1, ANXA6, RAB4A, ITIH2, OR3A2, NOTCH4, AMHR2, PPIAL4A, MRC2, UGP2, MCHR2-AS1, PPP1R17, FOXB2, RP9, CYP4F2, VWA5B1,
FOXE1, RUSC1-AS1, MRPL11, MAP1S, STC2, JMJD4, FSTL4, CEBPB, GOT2, GOLGA8CP, LRR1, BUD31, TSHB, PPIAP26, PITPNM1, TMIGD2, KCNK13, CACNA1C, LOC344967, KIZ, SLC6A17, ZNF703, ARG2, IL23A, CIMIP2A,
CHAC1, YPEL4, ALDH3A1, LRIT1, UCN3, COX7B, DOK7, RDH12, RP9P, E2F2, FGA, VPS9D1, MSLN, KRT13, RUSC1, CT47B1, ALOXE3, EIF4BP3, TSPAN10, ACSL3, KRT8P41, HSPA1L, NTPCR, PF4V1, PTGIR,
KAAG1, PLEKHA8P1, ODAM, SH2D4A, DSCAM, METTL22, TEX56P, KCNK6, LOC342541, ARHGAP44, SLC28A1, PYY, RABGEF1, ADAMTS13, PERP, NHLH1, CDS1, PIK3AP1, C9orf152, PRDM7, FAM167B, BST1, AGGF1, ZBTB7A, PRRT3,
FXYD7, TCF7L2, ACKR4, AKNA, PDE4A, ABCA9, DEFB115, MMP19, MRPL27, SPHK1, NDUFA6, VAC14, DYNC1LI1, OR2A14, FLJ45079, BLVRA, SLC5A10, PRSS47P, LPIN3, REM2, PPP2R5D, SPATA31G1, AFAP1L1, ATP1B1, LRRC66,
UBD, CCN5, FAM9B, PFKL, XYLT2, TES, YWHAH-AS1, MPO, H1-0, MAD2L1BP, OR1L4, ZBTB8OSP1, IL17C, VGLL3, BMF, COPG1, LRRC74BNL, MRPS12, LSMEM2, LOC126170, ZMAT3, OR5T3, SLC16A6P1, LOC388849, SIGLEC6,
CPLX1, FFAR4, INCA1, APCS, GREM2, AURKB, GMNC, DNAH17, BAAT, FRAS1, TOP1MT, LOC729313, IL18BP, PSD4, ANGPTL6, DNAI2, VARS1, GNL3, LGALS14, ALDOA, RGS13, PF4, BMP5, OR2M7, RAB11A,
SLC10A1, C11orf42, OR2W3, RAC3, HYAL1, MRPS24, AIFM3, WAS, FAM138F, PNPLA6, WNT16, LOC124685, KIR3DL1, RNF126, PCDHB1, DAGLA, TAAR5, CYP2F1, GLYATL2, EPRS1, BSG, IZUMO1R, SERPINB2, USP17L25, YARS1,
RUBCNL, VIPAS39, B3GNT3, ARTN, PDSS2, PDP1, IAPP, MAFA, DIO3, TFR2, LRTM2, FAM217A, CCDC9, PANK1, CARD11, LYNX1, MYPOP, ANO7, NRIP3, KIF23, HAAO, GDNF, PRODH2, ABHD12B, CXCL6,
COX7A2, KRT8P45, SYCE3, ANXA7, SLC22A7, NEXN, SLC1A7, PBX4, AMOTL1, SEC14L4, CIB3, RAB3A, MAGEB1, NSDHL, AZU1, CCDC62, EMC6, ISG15, KSR1, MYRFL, MYO15B, FRMPD1, MIMS2, SLC27A4, PCCA,
LOC392196, TMEM143, NDUFA1, FLJ13224, HYLS1, ARHGAP27, GAS2L2, KRTAP19-7, VAV3, FFAR1, KIF4A, CEACAM20, ARSI, TTLL10, TMC5, HCN2, CCL24, FERD3L, SMPX, PLEKHJ1, WDR93, OR7G1, BTBD19, SPACA5, VPS18,
GDF2, C11ORF48, EOLA1-DT, PRSS57, SEZ6L, RCOR2, CLMP, KGD4, RGS3, C20orf181, EME1, MYOG, MRPL15, MYO9A, KRTAP1-4, GML, ZNF205, RAB11FIP5, HLA-DQB2, SHISA9, OPRL1, NFE2L1, ABCA6, MIGA2, SPOCK1,
CSH1, PFDN6, COL4A3, AKR1C3, UGT2A1, LPAL2, NRDC, ZNF688, OR4K2, AOC1, TBX6, LYPLA1, ARHGAP10, POLR1G, OR2C1, ATP13A5, THTPA, SLAMF7, EIF4E2, INHBC, XPR1, AKR1C1, COPS9, SYTL3, NEUROG1,
LUZP1, COPE, MRPS14, VSIG10L, LOC100129455, PARP10, RAP1GDS1, TTC24, FEN1, EML4, SPC24, TRNP1, USB1, SCN4A, HMGA1, SLC34A2, SMTNL1, CRACR2A, GABRR3, XIRP2, INA, CR2, BMP10, LRRC30, SLC16A6,
SCIMP, MIDN, LINC00626, LOC729173, SLFN12, CACHD1, SLC24A3, CLRN2, DNAJB13, PHOSPHO1, AJUBA, CLEC12A, UQCR10, PRICKLE1, ADRA1D, NXNL1, ZNF362, CHST13, TEKT4, ATXN3L, TRIM63, TCAF2, COL10A1, CAMTA1, CARD9,
KIR2DL4, THAP10, STK24, PTPRS, HOXD8, KIAA0232, OR52E8, SMCO2, TMEM89, USP35, LILRA4, HOXB7, TAS2R60, INHBE, VWA5B2, C1D, TUBB7P, HS6ST3, ITM2A, FCGR3B, RREB1, LOC390760, TUBAP2, IMPDH1, PUDP,
HNF1A-AS1, OR11A1, PLCXD2, NAT14, CLDN19, ERP29, GIMAP6, TONSL, CGB1, THSD4, SEPTIN6, MTMR11, ASB13, PRPSAP1, LOC100131582, FAM43B, OR14C36, UBTD1, UPB1, XCR1, SNX20, TRAPPC14, TRIM21, LINC02907, LEF1,
FRG2C, OR2A2, UCA1, GPR32, KIAA1549, LOC441228, PHF1, CMKLR2, CDKN2A-AS1, SLC36A3, LATS2, OR2H1, WFDC5, OR2W5, EPHX1, TOMM40, NDRG4, OXCT2, USP30-AS1, NOL6, SELE, FTMT, VSTM5, CALHM3, ELAPOR2,
HFE, LOC642661, MNT, PRKCH, SAMM50, MATN1, OCIAD2, TBK1, POLRMT, SLC67A1, NDUFAB1, KRT15, PLCD4, SYT3, G6PD, ASPDH, F9, PAX4, LRRC41, MMRN2, H1-7, ESRRA, RBPMS2, MRPS15, OR4F21,
TMEM86B, MAGEC1, LOC100294391, CHRNA5, UNC93B5, PRB4, ESRRB, SLC52A1, DQX1, SH3BGRL3, CT47A11, RHPN1, WFDC12, BCL6B, MTSS2, ADAM6, RAD51, DALRD3, FAM110D, MXD3, MYOZ1, ASB2, LOC100268168, ANAPC1, LINC00479,
TEDC2, MTMR4, BCORP1, FZR1, UBE2DNL, FGF6, CCL14, DKFZp434L192, GATA4, SMIM1, SPHAR, STK35, HMGB3P30, ARL4C, LOC131055, TRPM2, SPINDOC, SIGLEC11, TTLL8, SPATC1, ATP6V0B, BLVRB, RDH16, ATP2A2, TAX1BP1,
PAPPA2, SUMO1P1, MPZ, GALP, CNGA1, SPANXN2, MYEOV, C6orf120, NR5A2, ACP4, GALT, KNDC1, GEMIN6, CEP85, LMOD2, CDC20, LOC284009, CPTP, CTRB2, NEUROG3, SACK1E, TAAR8, IGHG4, GRTP1, LOC148709,
CPA5, CPN1, ITSN2, OR6W1P, ITGA8, GLIS3-AS1, PSMA7, IVL, AGRP, ENTREP3, SYAP1, OR10G8, RNF44, RELL2, CCL22, CYP17A1, TNFRSF19, RNASE4, S1PR4, KCNQ4, TCIRG1, ZDHHC5, APOA1, OR10A5, SYCE1L,
FAM90A27P, STARD7-AS1, FZD8, TCL1A, OR2Y1, LOC100132977, CES1, PLA2G6, LOC554207, MAMDC2, SIRPG, WNT8A, TANC1, CYP3A4, NKX2-5, TBKBP1, KCTD17, MUC1, ZNF503, MORF4L1, LOC393078, TBATA, CNTN5, SLC35G1, WNT2B,
WDR45, PPP6R1, IMMT, PRKAR1A, MRGPRX4, FOXM1, MAGEA12, PTPN3, LOC388692, TMPRSS11E, DEFB130A, CYB5D2, LCP1, FGF8, PRR21, KCNG4, ERVV-1, CAPN1, SLC52A3, C22orf15, FAM151A, NTNG1, SULT1C2, CXCR3, NCCRP1,
HOXC12, UPK2, VAMP2, OR13C2, SCO2, PTK7, ASAP1, PRKACA, TSPY1, AGBL2, OR8S1, ACSM1, UQCRHP2, ENDOG, A4GALT, MAGEC3, FBXO24, HM13, MAGEA10, RAB18, C18ORF21, PYGM, C3orf22, VPREB1, INTS1,
PGAM1, SLC2A6, TPTE2P3, HCN4, CRB2, RBMY1A1, MYRF-AS1, CAPNS2, LOC100288560, COL4A4, TAP1, HMHB1, FLJ37035, KCNK5, ZC3H12D, TINCR, SPRR2E, OR7G2, LINC00475, C11orf86, FRMD1, HSD17B14, SIX5, RNF19A, FGF7P3,
ICAM4, SLC12A7, NLRP9, NPR1, CCNB1, KCNV2, PTCHD4, C5orf58, TSPAN32, ADAR, GPR156, ALOX12B, TENM4, LINC01588, SNAPC3, THY1, NPSA, C8orf74, TCF7, CABP4, TRIM42, HUS1B, NEFL, GMIP, VEGFC,
RAI2, HAGHL, PLA2G4D, LOC729317, OR2T6, TIMCCP1, SLC25A22, ATP5MC3, MSI1, PSCA, RAB20, MRPS21, NKX2-3, ADARB2, STS, UBL4B, TMPRSS3, SGPP2, OR2B11, PLN, KRTAP19-8, SIRPD, PAQR9, APOL4, KRTAP2-1,
NPEPPS, CACNA2D4, TUBB3, CHIT1, ASTN2, UMOD, WDTC1, MIR22HG, CHRM2, LCE4A, FGF4, TYSND1, ERCC2, TRAP1, CNGB1, IRX6, MLYCD, CRLF2, TSPO2, BPIFB2, NPY4R, ELMO1, AHNAK2, POR, LYZL1,
ANXA2P3, KRT81, CASKIN2, URM1, ERG28, REEP4, RGS16, KRTAP6-1, IL9R, SCRT1, CRYBG2, LINC00938, LITATS1, ZNF157, ZNG1F, LOC392352, PLIN4, DNER, SCGB1C1, SPN, KRT85, EPHX3, ACSL5, LOC113230, SPRR4,
RIPOR3, CPS1-IT1, CTNND1, IDI2, C9orf163, NPHS2, COX4I2, RWDD2B, MYO5B, SPATA31C1, HMGB4, ZNF624, RNF151, ACR, ACSM2B, NUDT22, RSPO3, TMEM213, CREB3L1, TMEM50B, KIRREL3-AS3, FREY1, JMJD6, MBD3L3, FAM20A,
MORF4, GDF6, CDCA7, GHRHR, GPR142, SPEM1, MAGEA5P, PRM2, JAK1, RORC, OSMR, RTL8C, LY9, OXGR1, GRXCR2, STK39, VGF, ASNS, EPHA1, PPM1E, RENBP, SYPL2, MPP1, FAM163A, ARHGAP39,
C20orf173, FBXL19-AS1, FCER1G, SERINC4, GJA10, PTPN22, DEFB135, SACS, SLC16A5, ACTL7A, LSAMP, RTL3, TEX264, ELP5, GULP1, NDUFB2, CCDC43, SUCLA2, BSPRY, GFRAL, CKM, OR6M1, SLC17A6, RABAC1, FZD10,
HOXC5, PLEKHO2, NUP62CL, ZNF732, TICAM1, C1DP3, VWA7, PPP3CC, FZD10-AS1, CIBAR2, WNT3, RPA3, AMN, SLC10A2, OR2T12, MYH7B, STRA6, TGM7, HCN3, SERPINB10, REEP2, CCDC25, MGMT, GALNT14, CRYBB3,
LOC729839, SLC10A3, SH3TC1, C2CD4A, JADE3, SPAG7, RRM2, PLA2G10, DEFB118, CELF2, BLOC1S3, GAB4, CCDC184, PPBPP1, MAGEA2, LYPD3, IFI27L1, NPW, HCFC1R1, GOLGA2P11, ZAN, CLTC, ATP1A3, CIBAR1P2, GUCY1A2,
DNAJC14, HAPLN4, VIL1, CEBPA-DT, MEI1, FKBP2, RBM12B-AS1, ZSWIM8, SEMA4G, ATP13A2, PTGER4P2-CDK2AP2P2, PP14571, KXD1, KRT78, CABP2, NDUFC1, CHRNB1, TEKTIP1, RASGRP3, FCHSD1, HEBP2, OSBPL5, LOC90246, PRR5-ARHGAP8, APBA1,
UCN2, ITGB1BP2, SLX1A, TRAF5, MAP1B, TMEM60, CS, DCD, CILP2, SSU72P1, CSMD2, ISCA1, TP73, SPSB4, CLTCL1, CTNNB1, AADACL3, STN1, FZD9, PFKM, CD226, ASIC3, TMOD4, LOC401010, PYY2,
SAA2, PGAM1P5, LASP1, WFDC3, SYDE1, AKR1B10P1, CLMN, ALPG, NDUFA7, NDUFS5P7, TAL1, PCDHGA7, MLPH, CSAG1, CFAP65, LPXN, LOC729458, SLC25A47, ATP5F1B, PPP1R18, COL23A1, MDH1, TSSK3, R3HDML, TPPP2,
TFE3, USP29, CCR7, SULT2B1, LINC02901, CHST8, TACC3, ATP5PD, GABARAPL1, OR5L2, FSCN2, TMEM223, DLGAP3, RASGRP2, DEFB104A, TANGO2, BCAM, LOC401480, LINC01260, DUOXA1, GCM1, RGS7BP, GRAMD2A, MOSMO, CDCA8,
SPACA1, TMEM95, PNPLA3, NDUFA12, ACOT9, CELSR3, THOC6, CCDC78, GGT2P, SRD5A2, CXCR1, SHISAL1, TREX1, S100A5, TRIM15, GPR119, PAM16, DRD3, ILRUN, IFTAP, PRDX2, IFNL2, GDPD5, CES3, FAM86B1,
ISM1, EPS15L1, LOC100130264, LOC200726, USO1, LINC00470, CARD16, ADH1C, PTCRA, KAZALD1, ADCY8, MAMSTR, TMEM278, STAB1, LOC643438, GLB1, KRTAP3-1, LIPN, PITPNA, ORAI1, SIK1, KLHL30, VCY, ALPP, MAP7D2,
COX6C, MYBL2, FOXE3, PIK3R5, MNX1, F2RL3, CASP14, SPATA24, FOXB1, ACTR1A, EVPLL, CABP5, SMIM12, RTCA, ANKRD40CL, LOC100128361, LRRC72, LEF1-AS1, TBX21, NDEL1, LCE3E, SIX6, TSR1, NDUFS5P2, FOXL2,
CLDN14, FAM225A, FLJ23867, SLC25A24, PGAM4, PNPLA7, EFCAB12, KRT9, NDUFV2, ACAT2, FSTL3, AMZ1, MADCAM1, MYG1, OR52W1, PLAC8, POLM, PTPN7, NCKAP5L, LRRTM1, DUSP4, CIMAP1D, DCAF12L2, CDHR5, APOL1,
UQCC2, CDKN2D, PRSS8, ADA2, PROKR1, TRGV5, MUL1, CSAG4, AAK1, CAPN10, NCAPH, LOC440292, IGSF5, GSX1, POM121L12, SSX5, CCDC87, AUTS2, NLRC5, DISP1, KRTAP10-11, TRIM5, MARCHF3, LMOD1, GGT3P,
FAM20C, MYO1B, JAZF1, PDZD11, SYT15, SLC25A40, MAFK, SHISA4, MARS1, ALPL, CCER2, LINC02875, SHANK2-AS3, TRIM10, ARL6IP5, NT5M, DNAL4, DEF8, HMGB3P1, IGSF9, TARM1, ZDHHC3, HRH4, NKD1, PRELID2,
SOX30, SPOCD1, HTR3C, WNK4, HMGB3P24, SEL1L2, ZDHHC19, DPRX, MVB12A, COX5A, BNIP3, DES, KRT39, CD7, REP15, CMPK2, ELAVL2, C21orf58, STYXL2, DDX19A, MPDU1, CSRP2, SCN1B, KRT31, ZNF396,
EXTL2, PFN1, NKX3-1, LGALS7B, COLCA1, CXCR2P1, ATXN7L3, CLEC10A, ZBTB26, LILRA6, SASH3, ITGA11, ADGRA2, VANGL1, PPARGC1A, CALR, TNFRSF21, S1PR2, FAM124B, TPGS1, OAT, APEX1, MAP3K19, ELOVL4, SAA1,
ETV6, HAMP, C9orf43, MYF6, ECT2, TMEM72, CDK3, ZFHX2, RNF14, CASZ1, HTR1B, EQTN, SMG5, IL2RB, SCGB3A2, PRRX2, RAB3GAP2, RASGRF1, MGST2, TMEM141, VWC2L, STPG1, HHAT, ATP4B, TRIP13,
FAM222A-AS1, SLC22A12, ZC4H2, ACP3, TUBBP6, HSBP1L1, TAS2R1, RLN2, TKTL1, EPHA8, TESK1, SLC22A25, OR4D2, RILP, MACROD2, CFL1P1, SLC37A4, OR4D10, VENTX, PDE5A, GH2, PVALB, ATP10A, CRH, SPATA32,
BRSK1, AFAP1-AS1, SIM2, PHGR1, ENTPD2, NMRAL1, ADRA2B, PTPRH, KRTAP2-3, TEX44, PLA2G7, GH1, FAM168B, NOC4L, OR10G2, DCDC2B, PGP, HNF1B, MISP, LOC100289143, PDGFB, HS3ST3A1, UQCRC1, ASF1B, LY6G6C,
OVOL3, ST8SIA2, GJB5, SERPINB8, LRRC63, FNDC5, CACNA1B, LAMTOR2, BATF, HABP2, INSL4, PRKG2, TUBB4A, GRIP2, IFNL3, TMEM14C, TBC1D28, CYP11B1, FAM220A, PROSER2, MGST3, C2CD2, GDPD4, CDK5R2, MTUS2,
ME3, NDUFB10, NFIL3, AKR1C4, TPRG1L, HCP5, RGS19, FOXC2, SLC12A8, RCCD1, TP53I3, MAST2, KLHDC7B, MSLNL, SCNN1B, ALDH1B1

Set: dorsal lateral geniculate nucleus, right
